GO term: Prp19 complex
Species: Xenopus laevis
Database: Gene Ontology annotations
Description: A protein complex consisting of Prp19 and associated proteins that is involved in the transition from the precatalytic spliceosome to the activated form that catalyzes step 1 of splicing, and which remains associated with the spliceosome through the second catalytic step. It is widely conserved, found in both yeast and mammals, though the exact composition varies. In S. cerevisiae, it contains Prp19p, Ntc20p, Snt309p, Isy1p, Syf2p, Cwc2p, Prp46p, Clf1p, Cef1p, and Syf1p.
Identifier: GO:0000974
Parent terms: is a protein-containing complex
Aspect: cellular component
Evidence codes: IEA electronic annotation

Genes annotated directly (3):
- cdc5l.L (cell division cycle 5 like L homeolog): part of, IEA
- cdc5l.S (cell division cycle 5 like S homeolog): part of, IEA
- prpf19.L (pre-mRNA processing factor 19 L homeolog): part of, IEA
